Organism: Caenorhabditis elegans
Source: WormEnrichr library GO Biological Process AutoRIF
Set type: genes linked to the term through PubMed papers that mention both

Genes (217):
acs-4, age-1, alg-3, algn-7, anc-1, ani-1, ani-2, ani-3, ari-1.1, asb-1, asb-2, asfl-1, asg-1, asg-2, atl-1, atp-2, brc-2, C30F12.4, cacn-1, car-1, cbd-1, ccf-1, cdc-25.1, cdc-25.2, cdc-25.3,
cdc-48.1, cdd-1, cdd-2, cdk-1, cdk-2, ced-13, ced-3, ced-4, ced-9, ceh-18, cep-1, cgh-1, chk-2, chs-1, cki-2, clk-1, coh-3, cpb-1, cpb-3, cpg-2, cpl-1, cpz-1, csn-5, cul-2, cul-5,
cyb-3, cyl-1, cyn-4, daf-12, daf-16, daf-2, dpy-5, drh-3, drp-1, egg-1, egg-3, egg-4, egg-5, egl-1, ego-1, elb-1, F15E6.3, F46C5.9, fbf-1, fbf-2, fcd-2, fem-1, fem-2, fem-3, fog-1,
fog-2, fog-3, fshr-1, fzo-1, gas-1, gld-1, gld-2, gld-3, glh-1, glh-2, glh-3, glh-4, glp-1, glp-4, gsk-3, hal-3, her-1, hif-1, him-14, him-19, him-4, him-6, hsf-1, hsp-6, hsp-60,
hsp-90, hus-1, ife-1, ife-2, ife-3, ife-5, ifet-1, ifg-1, ima-3, inx-14, inx-22, itr-1, kgb-1, kin-19, ksr-1, lab-1, let-23, let-355, let-60, lig-4, lin-23, lin-35, lin-41, mbk-2, mdt-28,
meg-1, mel-46, mep-1, mev-1, mex-1, mog-1, mog-2, mog-3, mog-4, mog-5, mpk-1, msh-5, nhr-49, nhr-7, nhr-80, nmy-1, nmy-2, oma-1, oma-2, ooc-3, ooc-5, pal-1, par-3, patr-1, perm-2,
perm-4, pgl-1, pod-1, pod-2, pos-1, ptc-1, ptc-2, puf-3, puf-5, puf-7, puf-8, pup-2, rab-7, rad-51, rbx-1, rbx-2, rec-8, ribo-1, rme-2, rnp-3, rnp-8, rog-1, sec-23, sec-61.G, sem-5,
sfa-1, sir-2.1, skp-1, skr-1, skr-2, snf-2, spe-10, spe-11, spe-15, spe-5, spe-9, spn-4, spr-5, stt-3, swm-1, tiar-1, tra-1, tra-2, tra-3, ubc-18, unc-119, unc-13, unc-54, unc-75, unc-85,
unc-86, vab-1, vbh-1, vha-12, vha-19, vit-2, vpr-1, wapl-1, wdr-5.1, wdr-5.2, wee-1.3, xpb-1, zif-1, zyg-11, zyg-12, zyg-9, zyx-1

Gene set: oogenesis (GO:0048477)
